Set: PCNA complex
Species: Homo sapiens
Database: Enrichr library Jensen COMPARTMENTS
Set type: proteins located in a subcellular compartment
Resource: http://compartments.jensenlab.org/

Genes (785):
ABCG2 ACAN ACE ACKR3 ACP5 ACTB ADAM17 ADIPOQ ADRB1 AFP AGTR1 AIF1 AIRIM AKT1 ALB ALKBH1 ALKBH2 ALOX5 AMH ANAPC4 ANG ANGPT1 ANGPT2 ANKS6 ANXA5
ANXA7 APAF1 APEX1 APEX2 AR AREG ASCL1 ATAD5 ATF3 ATM ATR ATRIP ATRX AXIN2 AXL B2M BAX BBC3 BCCIP BCL2L1 BDNF BGLAP BMI1 BMP15 BMP2
BMP4 BMP7 BRCA1 BRCA2 C11orf68 C17orf75 CALB1 CALB2 CASP14 CASP3 CASP7 CASP8 CASP9 CASR CAT CAV1 CCDC7 CCEPR CCL2 CCL4 CCN2 CCN4 CCNA1 CCNA2 CCNB1
CCNB2 CCNC CCND1 CCND2 CCND3 CCNDBP1 CCNE1 CCNE2 CCNF CCNG1 CCNG2 CCNH CD34 CD4 CD40LG CD44 CD68 CD79A CD8A CDC25A CDC25B CDC25C CDC27 CDC45 CDC6
CDC7 CDCA3 CDH1 CDH2 CDK1 CDK2 CDK4 CDK5 CDK6 CDKN1A CDKN1B CDKN1C CDKN2A CDKN2B CDKN2C CDKN2D CDT1 CDX1 CDX2 CEACAM5 CEBPA CEBPB CENPF CFLAR CHAF1A
CHAF1B CHEK1 CHEK2 CHGA CHKA CHL1 CHTF18 CIBAR1 CIZ1 CKS1B CKS2 CLSPN CLU COA8 COL18A1 COL1A1 COL2A1 CPNE8 CREB1 CREBBP CSF1 CSF1R CSF2 CSF3 CSH1
CSH2 CTNNB1 CTSD CUL4A CXCL12 CXCL8 CXCR4 CYCS CYP11A1 CYP17A1 CYP19A1 CYP1A1 CYP1A2 CYP1B1 CYP2B6 CYP2E1 CYP3A4 DAZL DBF4 DCPH1 DCX DDB1 DDIT3 DDX53 DEGS1
DHFR DIXDC1 DMAP1 DMC1 DNA2 DNMT1 DNMT3A DNMT3B DNTT DNTTIP2 DPP4 DSCC1 DSPP DTL DUSP1 DUSP15 DUSP8 E2F1 E2F2 E2F3 E2F4 E2F5 EDA EDN1 EDNRA
EFNB2 EFS EGF EGFR EGR1 EHMT2 EIF2AK3 EIF4EBP1 ELANE ELAVL3 ELN ELP1 ENG ENO2 EOMES EP300 EPCAM EPHB4 EPO ERBB2 ERBB3 ERCC1 ERCC2 ERCC3 ERCC4
ERCC5 ESCO1 ESR1 ESR2 EXO1 EXOSC10 EZH2 FABP7 FANCD2 FANCG FANCI FAS FASLG FEN1 FGF1 FGF13 FGF18 FGF2 FGF3 FGF4 FGF7 FGFR1 FGFR2 FGFR3 FGFR4
FHIT FLG FLT1 FLT4 FN1 FOS FOXO1 FOXO3 FSHR FUT4 GADD45A GADD45B GADD45G GAPDH GAST GATA4 GCG GDF15 GDF6 GDF9 GDNF GFAP GFER GFRA1 GGT1
GGT2P GHRH GHRL GINS3 GINS4 GJA1 GJB1 GJB6 GLI1 GLI3 GLUL GMNN GNRH1 GPX1 GPX2 GRTP1 GSK3B GSTP1 GTF2H1 GYPC H1-0 H2AC17 H2AC18 H2AC20 H2AC4
H2AC8 H2AX H2BC21 H4C1 H4C11 H4C12 H4C13 H4C14 H4C15 H4C16 H4C2 H4C3 H4C4 H4C5 H4C6 H4C8 H4C9 HAVCR1 HBA1 HDAC1 HDGF HEATR6 HEY1 HGF HIF1A
HLTF HMGB1 HMGN5 HMOX1 HNF1A HOXC8 HPGDS HRAS HRH4 HSA-MIR-224-5P HSA-MIR-423-5P HSA-MIR-450A-5P HSA-MIR-4731-5P HSD3B1 HSD3B2 HSP90AA1 HSP90AB1 HSPA4 HSPB1 HSPB2-C11orf52 HSPB3 HUS1 HUS1B ICAM1 ID1
IFNA1 IFNA2 IFNG IGF1 IGF1R IGF2 IGFBP3 IGFBP4 IGFBP5 IL10 IL11 IL1B IL2 IL22RA1 IL3 IL32 IL4 IL6 ILF2 ING1 ING2 ING3 INS IRS1 ISL1
ISX ITGAM ITGB1 ITGB3 IVL JAG1 JAK2 JUN KCTD10 KCTD13 KCTD15 KCTD20 KCTD9 KDR KIT KITLG KLF6 KLK3 KMT5A KPNA2 KRAS KRT1 KRT10 KRT12 KRT13
KRT14 KRT15 KRT16 KRT17 KRT18 KRT19 KRT20 KRT3 KRT4 KRT5 KRT7 KRT8 LCN2 LEP LGR5 LHCGR LIG1 LIG3 LIG4 LORICRIN LOX LYZ MAD2L1 MAD2L2 MAGEA4
MAGEB16 MAP2K1 MAP2K4 MAP2K7 MAPK1 MAPK15 MAPK3 MAPK6 MAPK8 MAPK9 MBD4 MCAM MCL1 MCM10 MCM2 MCM3 MCM4 MCM5 MCM6 MCM7 MDK MDM2 MEOX2 MET MFSD6
MGMT MIF MIR300 MIR599 MIR622 MIR7-3HG MKI67 MLH1 MMP1 MMP13 MMP14 MMP15 MMP2 MMP3 MMP7 MMP8 MMP9 MNAT1 MPO MRE11 MS4A12 MSH2 MSH3 MSH6 MSI1
MSTN MTOR MUC1 MUC2 MUS81 MUTYH MYB MYBL2 MYC MYCN MYF5 MYOD1 MYOG NANOG NCAM1 NCOA3 NCR2 NEIL1 NES NEUROD1 NEUROG3 NFKBIA NGF NGFR NME1
NME2 NOS3 NOTCH1 NOTCH3 NOTCH4 NPM1 NQO1 NR4A2 NR5A1 NSMCE2 NTAQ1 NTRK1 NUDT15 OAT ODC1 OGG1 OLIG2 OMP OR11A1 OSTF1 PA2G4 PARP1 PARP10 PAX2 PAX6
PAX7 PCLAF PCNA PCNA-AS1 PDGFA PDGFB PDGFRB PDLIM7 PDRG1 PEDS1 PGF PGM1 PGR PHB1 PHC3 PI4K2A PIWIL3 PKHD1 PKMYT1 PLAU PLK1 PLK2 PLK3 PMS1 PMS2
PODN POLA1 POLB POLD1 POLD2 POLD3 POLD4 POLDIP3 POLH POLI POLK POLL POLM POLN POM121 POMC POU5F1 POU6F1 PPARA PPARG PPIG PPIH PPM1D PPP1R3B PPP1R3C
PRDX1 PRKDC PRL PROM1 PRSS38 PSMA6 PTBP3 PTCH1 PTCH2 PTCRA PTEN PTGES PTGS2 PTH PTHLH PTMA PTPN1 PTPRC PTPRO PTTG1 RABL2A RAD17 RAD18 RAD23B RAD50
RAD51 RAD52 RAD9A RAD9B RAF1 RARRES1 RB1 RBBP9 RBFOX3 RBL1 RBL2 RDH11 RECK REG3A REN REV1 REV3L RFC1 RFC2 RFC3 RFC4 RFC5 RGCC RHOA RNASEH2B
RNF8 RPA1 RPA2 RPA3 RPRD1B RPS13 RPS18 RPS6KB1 RTKN2 RUFY3 RUNX2 S100A4 S100A8 S100A9 S100B SAPCD1 SAT1 SCAI SCFD2 SCGB1A1 SDE2 SERPINE1 SERPINH1 SERTAD1 SFN
SFTPC SGCB SHH SHPRH SIRT1 SKP2 SLC2A1 SLC44A5 SLC60A2 SLC6A7 SMAD2 SMAD3 SMAD4 SMAD7 SMARCA4 SMUG1 SNAI1 SNX20 SOCS3 SOD1 SOX2 SOX9 SP7 SPARC SPDYA
SPN SPP1 SPP2 SPRTN SRC SRY SST STAR STAT3 STMN1 STN1 SUSD6 SYF2 SYNPO SYP TAC1 TAF9 TDG TEK TENT4A TERT TFDP1 TFDP3 TFF1 TFF2
TFF3 TFPI TFRC TGFB1 TGFB2 TGFB3 TGFBR2 TGM1 TH THBS1 THY1 TIE1 TIMP1 TIMP2 TIMP3 TJP1 TK1 TMEM14A TMEM45B TNC TNF TNFAIP1 TNFRSF8 TOP1 TOP2A
TOPBP1 TOR1AIP1 TP53 TP53BP1 TPSG1 TPT1 TRAIP TRIM21 TRIM47 TUBB3 TXN TYMP TYMS UBD UBE2A UBE2B UBE2I UBE2N UBE2QL1 UBE2V1 UBE2V2 UCHL1 UNG URGCP USP1
USP42 VCAM1 VDR VEGFA VEGFC VNN2 VSX2 VWF WDHD1 WDR45B WDR48 WEE1 WFDC5 WRN WRNIP1 WT1 WTIP WWOX XIAP XK XPA XRCC1 XRCC2 XRCC3 XRCC5
XRCC6 YBX1 YBX3 ZBED1 ZBTB16 ZFP42 ZIC3 ZNF135 ZNF300 ZRANB3
